Therapeutic Target Database, successful target

Drugs by highest clinical status
Approved: Methyl aminolevulinate (activator); Cholic Acid (inhibitor)
Investigative: N-Methylmesoporphyrin Containing Copper (inhibitor); Lead acetate (inhibitor); N-Methylmesoporphyrin (inhibitor)

Function: Catalyzes the ferrous insertion into protoporphyrin IX.
EC number: EC 4.99.1.1
Class: Ferrochelatase
Synonyms: Protoheme ferro-lyase; Heme synthetase; FECH
Gene: FECH
Target: Ferrochelatase (FECH)
